GON7
Saccharomyces cerevisiae, YeastEnrichr library GO Biological Process 2018

Set type: genes annotated to a Gene Ontology biological process

Genes (68):
- ABF1 (DNA-binding protein ABF1)
- BAS1 (Bas1p)
- CAM1 (translation elongation factor EF1B gamma)
- CEG1 (mRNA guanylyltransferase)
- CKS1 (cyclin-dependent protein kinase regulatory subunit CKS1)
- CSE2 (Cse2p)
- CST6 (Cst6p)
- DAL81 (Dal81p)
- GAT1 (Gat1p)
- GIS1 (histone demethylase GIS1)
- GPB2 (Gpb2p)
- HAA1 (Haa1p)
- HAC1 (transcription factor HAC1)
- HAP5 (Hap5p)
- HHO1 (histone H1)
- IME1 (transcription factor IME1)
- KAE1 (tRNA N6-adenosine threonylcarbamoyltransferase)
- MAC1 (Mac1p)
- MED11 (Med11p)
- NAN1 (Nan1p)
- NCB2 (negative cofactor 2 transcription regulator complex subunit NCB2)
- NDT80 (transcription factor NDT80)
- NUT2 (mediator complex subunit NUT2)
- OPI1 (transcriptional regulator OPI1)
- PAH1 (phosphatidate phosphatase PAH1)
- PDR1 (drug-responsive transcription factor PDR1)
- PDR3 (drug-responsive transcription factor PDR3)
- PGD1 (Pgd1p)
- PHD1 (Phd1p)
- POG1 (Pog1p)
- RAD3 (TFIIH/NER complex ATP-dependent 5'-3' DNA helicase subunit RAD3)
- RGM1 (Rgm1p)
- RGR1 (Rgr1p)
- RIM15 (protein kinase RIM15)
- RPN4 (stress-regulated transcription factor RPN4)
- RQT4 (Rqt4p)
- SAP30 (Sap30p)
- SAS2 (histone acetyltransferase)
- SAS3 (histone acetyltransferase)
- SGF29 (Sgf29p)
- SIN3 (transcriptional regulator SIN3)
- SIN4 (Sin4p)
- SIP3 (Sip3p)
- SKS1 (putative serine/threonine protein kinase SKS1)
- SOK2 (Sok2p)
- SRB2 (Srb2p)
- SRB4 (Srb4p)
- SRB5 (Srb5p)
- SRB6 (Srb6p)
- SRB7 (Srb7p)
- SRB8 (Srb8p)
- SWI1 (Swi1p)
- SWI3 (Swi3p)
- SWI4 (SBF complex DNA-binding subunit SWI4)
- SWI6 (transcriptional regulator SWI6)
- TEC1 (Tec1p)
- THI2 (Thi2p)
- THI3 (branched-chain-2-oxoacid decarboxylase THI3)
- TRA1 (histone acetyltransferase TRA1)
- UTP4 (small subunit rRNA maturation protein UTP4)
- UTP5 (Utp5p)
- UTP8 (Utp8p)
- UTP9 (Utp9p)
- VID28 (glucose-induced degradation complex subunit VID28)
- YAP6 (Yap6p)
- YJL206C (uncharacterized protein)
- YOR338W (uncharacterized protein)
- YTA7 (chromatin segregase YTA7)
